autosomal dominant nonsyndromic hearing loss 6
Homo sapiens, GenCC gene-disease validity submissions

Identifier: MONDO:0010963

Genes (1):
- WFS1 (wolframin ER transmembrane glycoprotein): strong (autosomal dominant, Labcorp Genetics (formerly Invitae)) PMID:248846 PMID:11709537; strong (autosomal dominant, PanelApp Australia) PMID:25211237 PMID:33693650
